Set: P3.p hermaphrodite(WBbt:0008112)
Species: Caenorhabditis elegans
Database: WormEnrichr library Anatomic Associations WormBase 2018
Set type: genes associated with an anatomical structure

Genes (61):
acds-10, alg-1, alx-1, apr-1, atg-4.1, bar-1, ceh-20, chw-1, cki-1, cki-2, dab-1, daf-12, ddb-1, dpy-22, ect-2, egl-17, egl-18, eor-1, eor-2, eps-8, evl-20, gon-14, lag-2, let-23, let-418,
let-502, let-60, let-765, lin-12, lin-25, lin-31, lin-35, lin-36, lin-39, lin-53, lip-1, mir-84, nhr-25, osm-11, plx-1, pry-1, puf-8, ref-2, sel-1, sel-2, sel-8, sem-4, sem-5, set-1, set-16,
set-2, smo-1, smp-1, sop-3, sur-2, sur-5, trr-1, unc-62, vav-1, vrk-1, wdr-5.1
